RNA polymerase II complex binding
Homo sapiens, Harmonizome dataset GO Molecular Function Annotations 2025

Link: http://amigo.geneontology.org/amigo/term/GO:0000993
Set type: molecular function
Association: gene-molecular function associations from curated gene annotations
Measurement: association by literature curation

Genes (33):
CCAR2, ELP2, BRD4, ZNF326, POLR2M, GTF2B, RECQL5, CDC73, AGO1, RTRAF, WDR43, PCF11, SCAF8, NCOA3, RPRD1A, ESRRB, SUPT4H1, PCIF1, URI1, RPRD1B, SMYD2, WAC, HNRNPU, DHX9, ELOF1,
UVSSA, SCAF1, RPRD2, AGO2, ELP4, ERCC5, CTR9, PAF1
